Organism: Rattus norvegicus
Source: Rat Genome Database disease ontology annotations
Evidence codes: ISO sequence orthology

Genes annotated directly (1):
- Tubb5 (tubulin, beta 5 class I): ISO from ClinVar PMID:25741868

Further genes annotated to more specific terms (1):
- Mapre2 (microtubule-associated protein, RP/EB family, member 2)

Disease: multiple benign circumferential skin creases on limbs
A skin disease characterized by benign circumferential skin creases, mainly on the limbs, due to folding of excess skin.
Identifier: DOID:0112241
Synonyms: CCSF; CIRCUMFERENTIAL SKIN CREASES, KUNZE TYPE; congenital circumferential skin folds; Congenital Symmetric Circumferential Skin Creases; Kunze Riehm syndrome; Michelin Tire Baby Syndrome
Parent terms: is a intellectual disability; is a cutis laxa; is a hamartoma; is a cleft palate; is a Skin Abnormalities
Child terms with annotated genes: congenital symmetric circumferential skin creases 1 (1); congenital symmetric circumferential skin creases 2 (1)
